# hsa-miR-548am

Organism: Homo sapiens
Source: Harmonizome dataset TargetScan Predicted Conserved microRNA Targets
Set type: microRNA
Association: target gene-microRNA associations predicted using conserved miRNA seed sequences
Measurement: association by computational motif search

Genes (1092):
CKS1B, CPEB4, EEF1A1, SLC38A1, UBAC2, CDYL, DNMT1, TMEM64, TIGD3, IGFBP3, CSNK1G3, LLGL2, TMCC3, ZNF365, TFDP1, CECR2, PUS7, ICAM5, MMADHC, EYA3, MAP3K1, PLXNA4, TBC1D22B, PLEKHB2, MFAP2,
CCZ1B, CALN1, GLCE, SLC25A44, EMSY, LRRTM4, SCG2, ZBTB2, SOX21, BBS5, ING3, OAF, XRN2, ZNF609, TGDS, SHISAL1, GNE, COL17A1, ANP32E, GEM, HDAC9, LRRC41, MRPL49, SKAP2, TAF4,
TWF1, ANGPTL1, LHX1, DHX32, HACD3, SCAI, CDKN1C, DLL4, MED12, SPICE1, ZNF469, TNRC6B, FMNL2, ZNF740, SOX2, BRD10, ZSWIM6, CLSTN1, PPP1R16B, SOCS1, PPP2R2B, USP43, ELOVL4, DIP2B, BEND4,
AAGAB, RAB27B, DCK, BTG3, RBM27, TUT4, B4GALT4, TAF5, AMFR, PUM2, SCAND3, PDE10A, DYRK2, UGGT1, IKZF2, TOMM70, KMT2A, ARMC1, MARCHF4, USP25, ARK2N, RIT2, MICAL3, TENT4A, COL1A1,
CD47, PRKCB, ERLEC1, UFL1, SYT4, ZNF605, SETBP1, SERPINB7, SLC25A30, NFYA, CDH10, DKC1, PHLDA1, FRS2, LIG4, GDPD1, REV1, C10orf90, NABP1, HMGN1, PRMT3, INPPL1, NPM1, TAB2, METAP1,
CHUK, CCNA2, SNRPD1, RYK, CRADD, EPG5, SIAH2, TMEFF2, PROSER1, ZBED4, ZNF704, BDH2, PDCD4, ARFGEF1, DNAJB5, DBI, HAND1, CYP26A1, NOVA1, UBE2B, PRSS35, RPS6KA3, NQO1, ARHGEF18, PPP4R3A,
PPFIA1, NETO1, NR3C1, MEX3B, COG2, TRIP12, CLDN12, FOXN2, CRISPLD1, SIAH1, CYP26B1, BCOR, P2RY10, ST6GAL1, MKRN1, SAR1B, RHOB, BTBD10, TENM2, SNF8, CDKN1B, ATF1, HERPUD2, DCTD, YLPM1,
RBPJ, NAB1, GRB2, RBM47, IQGAP2, RNF180, USP42, TRPC1, CPEB3, SBSPON, ABLIM2, DPH5, PGR, SLC23A2, IGSF8, CAMKMT, ZNF3, GRIK3, PLEKHM3, HYCC1, SLC20A1, PPP4R3B, TFPI2, ERBB3, ZNF280D,
GKAP1, ADGRB3, ABHD13, ACSL3, PSMD11, ZFHX4, TLNRD1, ZNF80, CLK4, PGAP6, SEC16B, C12orf75, PLD5, MED13, WTAP, WTIP, LRRTM2, COQ10A, ARAP2, NKX2-1, SLC25A11, PI4K2B, MTSS1, BCKDHB, TBC1D8,
UBXN2B, HERC3, GABRB3, PIK3R3, ETF1, MAP3K2, SPTB, PKN1, FGFR3, NT5C2, YWHAZ, RALYL, SPOCK3, EIF2AK4, PANK4, GPC6, CYTH1, AFF3, ARL13B, CALB1, IFRD1, ATL2, XYLT1, REDIC1, TPPP,
DICER1, NDST3, HMGXB4, TBP, MTMR12, GTF2I, TMOD1, FBXO11, RIMS4, MECOM, ARHGAP24, RAP1B, PURA, ZNF292, GRIK2, HBEGF, DNAJA2, TBR1, DCUN1D5, RYBP, RHOQ, PTPRD, SNCA, TOX3, CD2AP,
SLC25A37, EMB, BCL2L1, JAK2, DGCR2, TENM4, U2SURP, HIF1A, ISM1, CELF2, PPP3R1, IGFBPL1, STRN3, APH1A, CLINT1, GPC4, DDA1, ZC3H12C, ALDH5A1, NREP, DNAJC13, RAB40B, CCNY, TGIF2-RAB5IF, EN2,
KANSL1, GTPBP1, BRINP3, EFNA2, NOL4, RAB5IF, NECAB1, KDELR1, YTHDF3, ANO4, TTC28, FAT1, CBLL1, CTBP2, HDAC2, NUFIP2, SLC5A3, INPP5F, GNB2, DHX33, BDNF, NCOR1, THAP11, MYT1L, PIGN,
UBXN4, SRGAP2, CNEP1R1, FERMT2, NTN4, CBX1, REEP1, DNAAF9, CDC73, TCAIM, WWC3, GTF2IRD1, MOSPD1, DAG1, MCL1, AZIN1, VRTN, LIN7C, MAPK6, ATRNL1, NUP98, PTBP2, MRGBP, NET1, GABRA4,
SYT6, TIAL1, SORBS1, CSNK1G1, KANSL1L, SNAPC1, KIAA1549, FOXP2, ACD, KLHL29, POLH, ZNF567, ESX1, PJA2, PLAGL2, YES1, SOX6, AKAP6, STXBP6, CNOT8, YTHDF1, CS, GPR83, NCAPD2, TRMT1L,
TMEM263, UBE2G1, ACVR1, DENND4B, FZD3, FAM161A, ZFAND5, PLEKHM1, FOXJ3, KHSRP, OSBPL8, MZT1, ASF1B, KMT2D, RYR3, AKAP1, CXCL14, HSBP1, LPCAT3, ABI2, RBM22, TMCC1, GNG2, ADGRF3, CTNND1,
DSEL, CELSR2, ANKH, CAMK1D, TLK1, RCHY1, PPARGC1B, SOX9, HNRNPA3, EMP2, ARHGEF6, UQCRB, VASH2, UBE2H, SMOC1, TOR1AIP1, VASP, ANO8, N4BP2L2, CLUH, SV2A, ETS1, SPTSSA, PSIP1, CARTPT,
KMT2C, HMGCR, TLE3, LZTS1, CNOT7, KDM4C, HOXC13, CRAMP1, ZCCHC14, LHFPL3, DACT1, CANX, ZBTB39, PER3, GABBR2, PSD3, PRMT1, ELAVL1, BAZ2A, HSPA4, KLB, GJC1, FUBP1, PCBP4, CTBP1,
PDXDC1, RSBN1, HMGB1, MATR3, DCBLD2, PARP8, ZMAT2, TLCD3A, ILF3, ZNF148, ALMS1, EREG, ZNF395, TET2, R3HDM2, INTS3, GID4, SMIM8, CDKN2D, TCF7L2, NECTIN4, KALRN, NEO1, DNAL4, SEMA4D,
GRAMD1C, MGA, MAT2B, CNPY2, GABRP, CYBB, SETD7, STRN, RAF1, MARCHF5, CASP6, PIGM, SERTAD2, PPP4C, DMXL2, RPS27L, PPP2R2D, ST6GALNAC5, JARID2, MAML3, BRD9, MTCL2, PSTPIP2, GAP43, ARID4A,
HDGFL3, STK24, FAM107B, PDS5A, UBN2, KLHL15, HOXA3, KIAA2013, DNAJC11, GPR12, GRK2, LARP4B, ERP44, CDH4, BCL9L, RHOBTB3, DIS3L2, TSPAN9, NOTCH1, RBM20, CTCF, TMBIM6, DNAJB1, GPR153, PRKAA1,
RNF6, CPSF2, RBM3, GLYR1, HAPLN3, COG3, TNPO1, GRAMD4, CPEB1, BTG2, HMGB3, CUX1, ACVR2B, ZMYND19, PTBP1, PRC1, MAFB, LPGAT1, BACH1, SCAF4, TCF7L1, C1QL2, CDS2, NSMCE4A, DMRTB1,
NCOA3, FHDC1, LRATD2, PIK3R1, KMT5A, MSI1, DNAJB11, SCAF8, CSMD1, ARHGAP39, IGF2R, ZBTB7C, EEIG1, RELB, USP31, PSMA2, XPR1, GRM4, LUC7L3, PPP1R1A, RPAP3, SF3B3, DDX46, MMGT1, ZMYND8,
GATA2, LIFR, NFIB, ZNF652, GLG1, H3-3A, RECK, SLC71A2, AGPAT1, DCAF12, STAG2, RBFOX2, ATP11A, PLPPR4, MED13L, ST8SIA3, RBBP4, UBXN2A, KCMF1, TWSG1, VTI1A, WDR44, DMD, DUS4L, FGF14,
OTX1, IRX2, RIMBP2, SMARCD1, GFRA2, SEMA6D, SLC35A3, MOB4, UBALD2, HSPE1-MOB4, NWD2, B3GALNT2, MARCHF3, TIAM1, DYRK1A, MIMS2, BCL11A, AGPS, NSD2, HDGF, ANKRD13C, CSNK2B, SSH3, BORCS6, SOX1,
ICE2, SOCS7, TMEM106C, PTPN14, MACROD2, C3orf62, HNRNPC, ADGRA2, ESRP1, SBK1, MAST4, AKAP12, USP24, INTS13, SHC3, TBL1X, NLK, RBMS2, USP7, ATRN, SYT1, EXD2, PHF23, NLGN1, RBM26,
MGRN1, TENM1, NUDT11, DACH1, KLF12, OTUD3, IP6K1, ADNP, TMX1, OSMR, MYEF2, KIAA0408, FYRD1, HUWE1, SLC35D1, NKAIN1, VAV2, ZEB1, MBTD1, MKRN3, KDM7A, HDAC3, ACVR2A, RBM14, TEX261,
HNRNPDL, GRIN2D, TGFBR3, PTMS, FOXD3, MEX3C, KAT6B, MAB21L1, TIPRL, TRIM28, TRPM7, IFT54, SSH2, CIZ1, ZZEF1, SRSF7, DNMT3B, SHISA9, BCLAF3, SCML2, PHKB, PLAT, CREM, KCNJ13, VEGFA,
NR2C2, AMBRA1, PPARD, RABEP1, MRS2, METTL9, HCFC1, EGR3, KPNA4, KANK4, SSU72, UBR5, CTDP1, LRFN3, PTPRE, EIF4H, SIDT2, PCSK2, ZNF384, SOS1, SSR3, JMY, SGMS2, IFT80, RRP1B,
PTK2, ZNF207, LAMTOR1, ARID1A, DLX2, DYNC1LI2, NFAT5, ARHGEF26, RAC1, MARCHF6, ARL8A, CLDN11, TESC, FUT8, ATP2A2, B3GALT2, GRIA2, TMEM230, THSD7B, CCND2, TRERF1, POU3F1, USP37, LPP, PITPNM3,
CPNE8, MAK16, PCMTD1, CNNM2, EIF4E, ARX, YBX2, CNBP, NIPBL, RARA, SOWAHA, PAG1, PAPPA, FGF12, ZFYVE16, MAP2K4, GOSR2, SLC16A4, GOLGA1, SLF2, RUNX3, CDC42BPB, FBXO21, INSYN2A, SLC35C1,
KIF26A, ARL6IP6, TXNDC15, BMP3, RGS7BP, ARMC8, ZMYM3, SHANK3, SYNCRIP, GPD2, PLXNA2, DTNA, ZCCHC8, VIM, PCBP1, XRN1, CEP85L, BLCAP, ARCN1, GTF2H5, SORCS1, CAMTA1, ITM2C, BMAL1, SFMBT1,
RBM17, PIGA, DESI2, PSME3, PDS5B, PTPN5, FRMPD4, OTX2, PCGF3, MARCKSL1, GSE1, SH3BP4, CPEB2, ZFR, NUMA1, RSKR, SMURF1, DOCK3, CELF1, ANP32A, DCLK1, HMGN3, GLRA3, GNAI3, MOB1B,
GRIN3A, KLHL9, ARHGAP29, MFN1, PGAP1, SIGLEC1, KCNJ2, HIVEP2, PRRC2B, PPP1R21, KCTD12, EXTL3, NPAS3, BCR, TSPAN3, RAB3GAP1, DMRTA2, LRRN3, ZMIZ1, RORB, ELAVL2, CFAP97, CFAP44, PDAP1, VAPA,
KCNJ18, TAFA5, ERLIN2, ZNF618, SMARCAD1, COL4A5, UBE2R2, TMEM65, OTUD7B, TM9SF3, PAK2, ATP2B2, SATB1, FAM76B, CAB39, IPMK, COPS2, EBF1, DCAF11, INTS6, QTMAN, AFAP1, SMCHD1, CYP4V2, MVB12B,
TOP1, UGDH, NRIP1, NOTCH2NLA, LSM12, STIM2, HELZ, SHMT2, TRAF7, NAA15, ERG28, PNPLA4, PRPF38B, PRRC2C, NOTCH2, IFFO2, MYNN, CREB5, MID2, ARK2C, MAP3K3, RNF2, CYLD, SATB2, KLF3,
DCLK2, PMEPA1, PBX1, SMAD4, ERLIN1, RGL1, ARHGAP5, RBMS1, RBMS3, CREBBP, PPP3CA, CSNK1A1, MAFG, CNOT6L, STX7, LCORL, BRWD3, KLHL5, ATXN7L1, GDF6, SEZ6L, CLSPN, PKIA, KCNJ12, XIAP,
GATC, MYORG, ZDHHC8, NUP50, PDE6B, SPPL3, CHP1, NAMPT, DDX3X, BNC2, SEC62, FAM204A, RIMS1, SPRY4, SOX11, BCAP29, CUL3, TOX, SLC2A1, CALM1, UNKL, FECH, MRPL17, DGCR8, MAPKBP1,
IPPK, TRUB1, GNG12, C1orf21, VEZF1, MTDH, DPP8, MARK4, PHF2, ATRX, NEGR1, ANKRD33B, RASGRF1, ZNF106, DPY19L1, UNC5D, PEX5L, NUS1, BSN, TAOK1, PHF21B, KSR2, EFNA5, LYRM2, PPP1CB,
DPY19L3, SECISBP2L, PITPNB, ALCAM, QKI, MBNL1, HCFC2, SLC36A1, SKI, KLHL3, NMT2, NECAP1, CPSF6, FLI1, NDST1, MBNL2, AHCYL1, AMOTL2, MARCKS, ASH1L, KAZN, TMEM86A, LIN54, KDM5A, TASOR,
GIGYF2, RIMOC1, SSR1, UBE2W, OCLN, LRATD1, DTD2, SLC12A2, AEBP2, TBC1D15, H3-3B, WNT5A, MDM4, SELENON, BPNT2, TMEM135, TRAPPC10, IPO5, ACVR1B, PPARGC1A, RNF150, SLAIN2, RAB22A, STARD13, LONRF2,
MEX3A, ATP2B4, RAB2A, TENT4B, ZNF770, GSK3B, TSHZ2, KPNA1, ZFX, PRTG, VANGL2, SMAD5, SMAD2, NEBL, STX11, LRRC15, NFIA, ZNF260, PEX13, ARID2, PRKCA, USP46, PANK1, ST8SIA4, MTCL3,
ONECUT2, FGD6, MAF, KCTD10, TTYH2, QTRT2, SNX27, PAN3, PURB, NOS1AP, ZBTB44, SOX4, HIF1AN, TMOD2, TADA2B, RAB6B, KDSR, DNAJC18, IDE, BTBD7, NAA50, ANKRD52, STK4, SLC2A12, LRCH1,
ABLIM1, ZNF516, SPIRE1, ALG10B, CREBRF, HDAC4, MPZL1, PAQR5, CLCN5, PRKAA2, MBNL3, TSTD2, SYNPO2, ERCC4, SLC30A7, ZEB2, STX17

Link: http://www.targetscan.org/cgi-bin/targetscan/vert_70/targetscan.cgi?mirg=hsa-miR-548am
